Mitral stenosis
Homo sapiens, Human Phenotype Ontology gene annotations

An abnormal narrowing of the orifice of the mitral valve.

Identifier: HP:0001718
Synonyms: Mitral valve stenosis
Parent terms: is a Abnormal mitral valve physiology

Genes with this phenotype in their diseases (26):
- ABCC6 (ATP binding cassette subfamily C member 6): autosomal recessive inherited pseudoxanthoma elasticum (OMIM:264800, very rare)
- ADAMTSL2 (ADAMTS like 2): geleophysic dysplasia 1 (OMIM:231050); Geleophysic dysplasia (ORPHA:2623, occasional)
- ARSB (arylsulfatase B): mucopolysaccharidosis type 6 (OMIM:253200, 2/28)
- CHST3 (carbohydrate sulfotransferase 3): spondyloepiphyseal dysplasia with congenital joint dislocations (OMIM:143095)
- FBN1 (fibrillin 1): geleophysic dysplasia 2 (OMIM:614185); Geleophysic dysplasia (ORPHA:2623, occasional)
- GBA1 (glucosylceramidase beta 1): Gaucher disease-ophthalmoplegia-cardiovascular calcification syndrome (ORPHA:2072, occasional); Gaucher disease-ophthalmoplegia-cardiovascular calcification syndrome (OMIM:231005)
- GJA1 (gap junction protein alpha 1): Hypoplastic left heart syndrome (ORPHA:2248, occasional)
- HAAO (3-hydroxyanthranilate 3,4-dioxygenase): vertebral, cardiac, renal, and limb defects syndrome 1 (OMIM:617660)
- HGD (homogentisate 1,2-dioxygenase): Alkaptonuria (ORPHA:56, occasional)
- IDUA (alpha-L-iduronidase): Scheie syndrome (OMIM:607016, 1/1)
- LMNA (lamin A/C): Hutchinson-Gilford progeria syndrome (ORPHA:740, occasional)
- LTBP3 (latent transforming growth factor beta binding protein 3): Geleophysic dysplasia (ORPHA:2623, occasional)
- LZTR1 (leucine zipper like post translational regulator 1): Noonan syndrome 10 (OMIM:616564); Noonan syndrome 2 (OMIM:605275)
- MCTP2 (multiple C2 and transmembrane domain containing 2): Distal deletion 15q syndrome (ORPHA:1596, frequent)
- NF1 (neurofibromin 1): neurofibromatosis type 1 (OMIM:162200, 1/118)
- NKX2-5 (NK2 homeobox 5): Hypoplastic left heart syndrome (ORPHA:2248, occasional)
- NOTCH1 (notch receptor 1): aortic valve disease 1 (OMIM:109730, 1/14)
- NOTCH2 (notch receptor 2): Hajdu-Cheney syndrome (ORPHA:955, occasional)
- PLD1 (phospholipase D1): cardiac valvular defect, developmental (OMIM:212093)
- SYT2 (synaptotagmin 2): myasthenic syndrome, congenital, 7B, presynaptic, autosomal recessive (OMIM:619461, 1/7)
- UBE2A (ubiquitin conjugating enzyme E2 A): X-linked intellectual disability, Nascimento type (ORPHA:163956, occasional)
- XYLT1 (xylosyltransferase 1): autosomal recessive inherited pseudoxanthoma elasticum (OMIM:264800, very rare)
- XYLT2 (xylosyltransferase 2): autosomal recessive inherited pseudoxanthoma elasticum (OMIM:264800, very rare)
- ZIC3 (Zic family zinc finger 3): heterotaxy, visceral, 1, X-linked (OMIM:306955, 1/2)
- ZMPSTE24 (zinc metallopeptidase STE24): Hutchinson-Gilford progeria syndrome (ORPHA:740, occasional)
- ZNF148 (zinc finger protein 148): global developmental delay, absent or hypoplastic corpus callosum, and dysmorphic facies (OMIM:617260, 1/4)

Genes in whose patients this phenotype was looked for and not seen (2):
- KMT2D (lysine methyltransferase 2D): Kabuki syndrome 1 (OMIM:147920, 0/6)
- KDM6A (lysine demethylase 6A): Kabuki syndrome 1 (OMIM:147920, 0/6)
